Glycosuria, Renal
Homo sapiens, Harmonizome dataset DisGeNET Gene-Disease Associations

Link: https://www.disgenet.org/browser/0/1/0/C0017980
Set type: disease
Association: gene-disease associations curated from genetic association studies
Measurement: genetic association by data aggregation from genome-wide association and other genetic association studies

Genes (11):
- ALB (albumin)
- HLA-B (major histocompatibility complex, class I, B)
- HLA-C (major histocompatibility complex, class I, C)
- HNF1A (HNF1 homeobox A)
- IGF1 (insulin like growth factor 1)
- IGFBP1 (insulin like growth factor binding protein 1)
- RUSF1 (RUS family member 1)
- SLC16A12 (solute carrier family 16 member 12)
- SLC2A2 (solute carrier family 2 member 2)
- SLC5A2 (solute carrier family 5 member 2)
- TLX2 (T cell leukemia homeobox 2)
